# GO0005604 basement membrane

Organism: Homo sapiens
Source: miEAA, miRWalk GO mature

microRNAs (82):
hsa-miR-221-3p hsa-miR-133a-3p hsa-miR-125b-5p hsa-miR-155-5p hsa-miR-423-3p hsa-miR-200a-3p hsa-miR-877-3p hsa-miR-335-5p hsa-miR-27a-3p hsa-let-7e-5p hsa-miR-183-5p hsa-miR-375-3p hsa-let-7a-5p hsa-miR-196a-5p hsa-miR-34a-5p hsa-miR-122-5p hsa-miR-148b-3p hsa-miR-519a-3p hsa-miR-615-3p hsa-miR-92a-3p hsa-miR-204-5p hsa-miR-103a-3p hsa-miR-10b-5p hsa-miR-128-3p hsa-miR-181d-5p
hsa-miR-320a-3p hsa-miR-769-5p hsa-miR-25-3p hsa-miR-200c-3p hsa-miR-1229-3p hsa-miR-18a-3p hsa-miR-32-5p hsa-miR-9-3p hsa-miR-20a-5p hsa-miR-29a-3p hsa-let-7b-5p hsa-miR-30c-2-3p hsa-miR-21-5p hsa-miR-1-3p hsa-miR-429 hsa-miR-346 hsa-miR-132-3p hsa-miR-193b-3p hsa-miR-200b-3p hsa-miR-340-5p hsa-miR-181a-5p hsa-miR-423-5p hsa-miR-218-5p hsa-miR-222-3p hsa-miR-140-5p
hsa-miR-519c-3p hsa-miR-29c-3p hsa-miR-30a-5p hsa-miR-98-5p hsa-miR-125a-5p hsa-miR-16-5p hsa-miR-17-5p hsa-miR-93-3p hsa-miR-500a-3p hsa-miR-26b-5p hsa-miR-196b-5p hsa-miR-18b-5p hsa-miR-484 hsa-miR-1296-5p hsa-miR-26a-5p hsa-miR-519d-3p hsa-miR-33a-5p hsa-miR-29b-3p hsa-miR-760 hsa-miR-205-5p hsa-miR-106a-5p hsa-miR-769-3p hsa-miR-181b-5p hsa-miR-663a hsa-miR-15b-5p
hsa-miR-215-5p hsa-miR-10a-5p hsa-miR-124-3p hsa-miR-192-5p hsa-miR-186-5p hsa-miR-1260b hsa-miR-141-3p
